Compound: pirenzepine
Species: Rattus norvegicus
Database: DrugCentral

Targets (5):
- Chrm1 (cholinergic receptor, muscarinic 1): pKi 8.28; gpcr
- Chrm2 (cholinergic receptor, muscarinic 2): pKi 6.92; gpcr
- Chrm3 (cholinergic receptor, muscarinic 3): pKi 7.55; gpcr
- Chrm4 (cholinergic receptor, muscarinic 4): pKi 6.48; gpcr
- Chrm5 (cholinergic receptor, muscarinic 5): pKi 7.22; gpcr
